dendrite
Rattus norvegicus, Gene Ontology annotations

A neuron projection that has a short, tapering, morphology. Dendrites receive and integrate signals from other neurons or from sensory stimuli, and conduct nerve impulses towards the axon or the cell body. In most neurons, the impulse is conveyed from dendrites to axon via the cell body, but in some types of unipolar neuron, the impulse does not travel via the cell body.

Identifier: GO:0030425
Parent terms: is a neuron projection; part of dendritic tree
Child terms with annotated genes: dendrite membrane (58); dendrite cytoplasm (42); dendritic spine (240); dendritic shaft (75); dendrite terminus (29); dendritic branch (7); apical dendrite (33); basal dendrite (8); CA3 pyramidal cell dendrite (3); primary dendrite (4); distal dendrite (2); dendritic microtubule (5); dendritic filopodium (5); proximal dendrite (15)
Aspect: cellular component
Evidence codes: IBA biological aspect of ancestor; IDA direct assay; IEA electronic annotation; IMP mutant phenotype; ISO sequence orthology; ISS sequence or structural similarity; NAS non-traceable author statement; TAS traceable author statement

Genes annotated directly (394):
- Akap5: located in, IDA (part of hippocampal neuron) PMID:10939335; IEA; ISO
- Lamp1: located in, IDA PMID:20410104
- L1cam: located in, IDA PMID:18299352
- Ppfia1 (PPFI scaffold protein A1): located in, IDA PMID:12522103
- Inpp5a: located in, IDA PMID:8626616; IEA; ISO
- Drp2: located in, IDA PMID:11083927; IEA
- Rhoa (ras homolog family member A): located in, IDA PMID:26738857; IEA
- Stat1: located in, IDA PMID:14642652
- Mcrs1: located in, IDA PMID:16571602
- Bnip3: located in, IDA PMID:14972662
- Dlgap4: located in, IDA PMID:9115257
- Hspb1: located in, IDA PMID:22617993
- Htr1a: is active in, IBA | located in, IEA
- Prkaa2: located in, IMP (part of hippocampal neuron) PMID:25788287; IEA; ISO
- Nsg2: is active in, IBA | located in, IDA PMID:28874679; IEA
- Mapre2 (microtubule-associated protein, RP/EB family, member 2): is active in, IEA
- Dhx36: located in, IDA PMID:23651854; IEA
- Sema3a: located in, IDA PMID:15866045
- Gnrh1: located in, IDA PMID:6183141
- Rara: located in, IDA PMID:19073915; ISO
- Grik3: located in, IDA PMID:16360275; IDA PMID:16420445
- Als2: is active in, IBA | located in, IDA PMID:15033976; IDA PMID:16802292; ISS; IEA; 1 more
- Adam10: located in, IDA PMID:25429624; IEA
- Hcn3 (hyperpolarization-activated cyclic nucleotide-gated potassium channel 3): is active in, IBA | located in, IDA PMID:14991560
- Trpc5: located in, IDA PMID:22764246
- Mtmr2: located in, IDA PMID:20410104
- Atp2b2: located in, IDA PMID:16554037
- Elk1 (ETS transcription factor ELK1): located in, IDA PMID:16549787
- Xrn1 (5'-3' exoribonuclease 1): located in, IDA PMID:25797256
- Crhbp: located in, IDA PMID:10524337
- Akt1: located in, IDA PMID:31071414
- Gria3: located in, IDA PMID:15844209
- Farp1: located in, IDA PMID:23209303; IEA
- Kcnc2: located in, IDA PMID:16413129; IEA; ISO
- Nap1l4: located in, IDA PMID:24893663
- Bptf (bromodomain PHD finger transcription factor): located in, IDA PMID:9378851
- Nr1d1: located in, IDA PMID:21874017; ISS; IEA; ISO
- Plk3: located in, IDA PMID:10523297; IEA
- Dlg4 (discs large MAGUK scaffold protein 4): located in, IDA PMID:11931740; IDA PMID:14597197; IDA PMID:27307232; IEA; 1 more
- Lrp8: located in, IDA PMID:9822699
- Adcy9: located in, IDA PMID:11391406
- Prkaa1: located in, IMP (part of hippocampal neuron) PMID:25788287; IEA; ISO
- Fmr1: located in, IDA PMID:15028757; IDA PMID:15564573; IDA PMID:16571602; IDA PMID:9030614; 3 more
- Drd2: located in, IDA PMID:12965226; IDA PMID:15224400; IEA; ISO
- Capn2: located in, IDA PMID:22711986
- Nell2: located in, IDA PMID:10548494
- Kif5c: located in, IDA PMID:22355657; IEA
- Ncdn: is active in, IBA | located in, IDA PMID:10521593; IDA PMID:23687301; IEA
- Th (tyrosine hydroxylase): located in, IDA PMID:21362438
- Map1b: is active in, IBA | located in, IDA (part of CA4 field of hippocampus; part of hippocampal pyramidal neuron; part of CA1 field of hippocampus; part of hippocampal pyramidal neuron; part of CA2 field of hippocampus) PMID:10640627; IDA PMID:28521134; IDA PMID:7908909; IEA; 1 more
- Abl1: located in, IDA (part of hippocampal neuron) PMID:24658113
- Eif4b: located in, IDA PMID:25332164
- Kcnj2: located in, IDA PMID:12591157
- Ror2 (receptor tyrosine kinase-like orphan receptor 2): located in, IDA PMID:25825749
- Arc (activity-regulated cytoskeleton-associated protein): is active in, ISO | located in, IEA
- Rapgef4: located in, IDA PMID:19734897
- Pak1 (p21 (RAC1) activated kinase 1): located in, IDA PMID:17687038; ISO
- Gabra5: located in, IDA PMID:15246695; IEA; ISO
- Gper1: located in, IDA PMID:22919059; IEA
- Syn1: is active in, IEA; ISO | located in, IDA PMID:1419001
- Chrna3: located in, IDA PMID:11297818
- Dlgap2: located in, IDA PMID:12552131
- Pnmt: located in, IDA PMID:20434498
- Homer2: is active in, IBA | located in, IDA PMID:15944415
- Kcnb1: located in, IDA PMID:12954870; IDA PMID:19014551; IDA PMID:19077057; IDA PMID:20202934; 4 more
- Pick1: located in, IDA PMID:18032668
- Napb: located in, IDA PMID:9697855
- Htr7: is active in, IBA | located in, IDA PMID:16082681
- Drd5: located in, IDA PMID:16175554
- Glrx2: located in, IDA PMID:20620191
- Efnb2: located in, IDA PMID:17626212
- Trak2: is active in, IBA | located in, IDA PMID:25653102
- Ccn3: located in, IDA PMID:19286457
- Becn1: located in, IDA PMID:21490676
- Dicer1 (dicer 1 ribonuclease III): located in, IDA PMID:17888888
- Dbnl: is active in, IBA | located in, IDA PMID:11595038; IEA
- Rheb: located in, IDA PMID:15525761
- Grm7: located in, IDA PMID:9300765; ISO
- Kcnip1: located in, IDA PMID:15736227; IDA PMID:20849929; IEA
- Max (MYC associated transcriptional regulator X): located in, IDA PMID:14603520; IEA
- Cplx1: located in, IDA PMID:7553862
- Slit2: located in, IDA PMID:26738857
- Hcfc1: located in, IDA PMID:22383875
- Srebf2: located in, IDA PMID:19124072
- Drd1: is active in, IBA | located in, IDA PMID:16641250
- Kcnb2: is active in, IBA | located in, IDA PMID:20202934; IEA
- Chrna7: located in, IDA PMID:11297818; IDA PMID:15179037; IDA PMID:17510177
- Ybx1: located in, IDA PMID:14559349
- Cyp11b2 (cytochrome P450, family 11, subfamily b, polypeptide 2): located in, IDA PMID:12459034
- Txn2: located in, IDA PMID:20620191
- Fus (Fus RNA binding protein): located in, IDA PMID:15843054
- Crhr2: is active in, IBA | located in, IDA PMID:16820012
- Cript: is active in, IBA | located in, IDA PMID:9581762
- Adcy10: located in, IDA PMID:16964251; IDA PMID:22649251
- Slc38a2: located in, IDA PMID:21718781
- Numa1: located in, IDA PMID:10659681
- Oprm1: located in, IDA PMID:17194545; IEA
- Lrp4 (LDL receptor related protein 4): located in, IDA PMID:16819975
- Kcnd3: located in, IDA PMID:20849929; IEA
- Cntnap2: is active in, ISO | located in, IDA PMID:10624965
- Kcnj14: located in, IDA PMID:12591157
- Cyba: located in, IDA PMID:17027166
- Nptn (neuroplastin): located in, IDA PMID:22389504; IEA; ISO
- Epha4: is active in, IBA | located in, IDA PMID:19086003; ISS; IEA; ISO
- Mylk2: located in, IDA PMID:16515842
- Lrit3: is active in, IEA; ISO | located in, IEA
- Ncf1: located in, IDA PMID:15804439; IDA PMID:17027166; IDA PMID:17418121
- Homer1: is active in, IBA | located in, IDA PMID:15691715; IDA PMID:16554037
- Dbh: located in, IDA PMID:17572158
- Glrx3: located in, IDA PMID:20620191
- Kcnd2: located in, IDA PMID:15356203; IDA PMID:15736227; IEA; ISO
- Dlg2: located in, IDA PMID:8755482
- Add1: located in, IDA PMID:8624703
- Ntrk2: located in, IDA PMID:17079678; IDA PMID:21775604; IEA
- Pcsk2: located in, IDA PMID:17543468
- Lrrc15: located in, IDA PMID:17154259; ISO
- Atcay (ATCAY kinesin light chain interacting caytaxin): located in, IDA PMID:19861499; IEA
- Pcsk1: located in, IDA PMID:10906712
- Alox5 (arachidonate 5-lipoxygenase): located in, IDA PMID:16606359
- Tenm2: located in, ISS
- Nrg1: located in, IDA PMID:21044615
- Penk: located in, IDA PMID:20686827
- Htt: is active in, IBA | located in, IDA PMID:22355657; ISO
- Strn3: is active in, IBA | located in, IDA PMID:10748158
- Ntsr1 (neurotensin receptor 1): located in, IDA PMID:10818259
- Prnp: colocalizes with, IEA | is active in, IEA; ISO | located in, ISO
- Ucn: located in, IDA PMID:12379245
- Ifngr1: located in, IDA PMID:10640190
- AABR07031491.2: is active in, IEA
- Kcnq3: located in, IDA PMID:24333508
- Gria4: located in, IMP PMID:11036266; IDA PMID:12471040; IDA PMID:15844209; IEA
- Cplx2 (complexin 2): located in, IDA PMID:7553862
- Avpr1b: located in, IDA PMID:11250948
- Slc8a3: located in, IDA (part of trigeminal ganglion; part of neuron) PMID:23628073; IEA
- Ret (ret proto-oncogene): located in, IDA PMID:20877310
- Bmpr1b: located in, IDA PMID:21185359
- Trak1: located in, IDA PMID:25653102
- Kpna1: located in, IDA PMID:18303947
- Hap1 (huntingtin-associated protein 1): is active in, IBA | located in, IDA PMID:10924259; IEA
- Kcnip2 (potassium voltage-gated channel interacting protein 2): located in, IDA PMID:15356203
- Anxa5: located in, IDA PMID:8931014
- Npff: is active in, IBA | located in, IDA PMID:1924889
- Magi2: is active in, IBA | located in, IDA PMID:10548487; ISO
- Pgr: located in, IDA PMID:18720413
- Adrb2: located in, IDA PMID:15682824
- Sigmar1: located in, IDA PMID:20223280
- Zdhhc5: located in, IDA PMID:22325201; IEA; ISO
- Nlgn3: located in, IDA PMID:17897391; IEA; ISO
- Txnrd2: located in, IDA PMID:20620191
- Ephb1: is active in, IBA | located in, IEA
- Ccr2: located in, IDA PMID:15978006; IDA PMID:18584881
- Trpm1: is active in, ISO | located in, ISS
- Apc: located in, IDA PMID:15670646
- Htr2b: is active in, IBA | located in, IDA PMID:9015317
- Ccng1: located in, IDA PMID:9658283
- Nfasc: located in, IDA PMID:22649224
- Chrm2: is active in, IBA | located in, IDA PMID:8182478
- Hspa8: located in, IDA PMID:9878698; IDA (part of cerebral cortex neuron; part of cerebellar neuron) PMID:9878698
- Bdnf: located in, IDA PMID:8726105; ISO
- Stat4: located in, IDA PMID:14642652
- Shank1: located in, NAS PMID:10551867; IEA; ISO
- Adora2a: located in, IDA PMID:16952160
- Gabrd: located in, ISO | part of, IEA
- Trpm5: located in, IDA PMID:21848647
- Kcnj4: located in, IDA PMID:12591157
- Zwint (ZW10 interacting kinetochore protein): is active in, IBA | located in, IDA PMID:12068081
- Scnn1g: located in, IDA PMID:22045317
- Kcnc3: located in, IDA PMID:21479265; IEA; ISO
- Lgi1 (leucine-rich, glioma inactivated 1): located in, IDA PMID:30598502
- Eif5a: located in, IDA PMID:18606156
- Oprk1: located in, IDA PMID:17120286
- Drd4: is active in, IBA | located in, IDA PMID:10819901; IDA PMID:10898094
- Cacna1c: located in, IDA PMID:15140941; IDA PMID:17224447; IEA; ISO
- Ica1: located in, IDA PMID:18032668
- Rab5a: is active in, IBA | located in, IDA (part of hippocampal neuron) PMID:8043272; IDA PMID:8043272
- Nrgn (neurogranin): located in, IDA PMID:10700012
- Kcna1: is active in, IBA | located in, IDA PMID:19166515; IEA; ISO
- Robo1: located in, IDA PMID:26738857
- Slc8a1: located in, IDA (part of trigeminal ganglion; part of neuron) PMID:23628073; IEA
- Dlg1: located in, IDA (part of hippocampal neuron) PMID:17301176
- Scnn1a: located in, IDA PMID:22045317
- Fyn: is active in, IDA PMID:24012003; IEA; ISO | located in, IEA; ISO
- Rgs12: located in, IDA PMID:16819986; IEA
- Bmpr2: is active in, ISO | located in, IDA PMID:21185359
- Hnrnpr (heterogeneous nuclear ribonucleoprotein R): located in, IDA PMID:19015982
- Camk2b: located in, IDA PMID:7820660
- Lsm1 (LSM1 homolog, mRNA degradation associated): located in, IDA PMID:19188494
- Cadm1: located in, IDA PMID:23769722; ISO
- Trpv1: located in, IDA PMID:15857679
- Srsf10: located in, IDA PMID:17921860
- Hdc: located in, IDA PMID:2458167
- Slc5a7: is active in, IBA | located in, IDA PMID:11904763
- Rbm8a: located in, IDA PMID:15970630
- Rps3: located in, IDA PMID:12876473
- Mmp3: located in, IDA PMID:18629001
- Cib1: located in, IDA PMID:10523297
- Sort1: located in, IDA PMID:12746864
- Clu: located in, IDA PMID:10800205
- Ptprz1: located in, IDA PMID:15708477
- Map2k1: located in, IDA PMID:10465442
- Kcnj6: located in, IDA PMID:19118198
- Txn1: located in, IDA PMID:20620191
- Grik4: located in, IDA PMID:15844209; IEA
- Nlgn2: is active in, IEA; ISO | located in, IDA PMID:37865312; IEA
- Kif5a (kinesin family member 5A): located in, IDA PMID:22355657; IDA PMID:23487039
- Ptk2b: located in, IDA (part of pyramidal layer of CA1; part of dentate gyrus pyramidal layer; part of Purkinje cell layer of cerebellar cortex) PMID:10583467; IDA PMID:15537634
- Ddn: located in, IDA PMID:9073398
- Epha7: is active in, IBA | located in, IDA PMID:10792438
- Rangap1: located in, IDA PMID:18667152
- Crcp: located in, IDA PMID:11836000
- Psen1: is active in, IEA; ISO | located in, IEA; ISO
- Kif3c (kinesin family member 3C): located in, IDA PMID:9487132
- Sorbs2: is active in, IBA | located in, IDA PMID:10521485
- Omp: located in, IDA PMID:32603211
- Rab5al1: is active in, IBA | located in, IDA (part of hippocampal neuron) PMID:8043272; IDA PMID:8043272
- Gria2: is active in, ISO | located in, IDA (part of pyramidal neuron; part of CA1 field of hippocampus) PMID:10701825; IDA PMID:12629171; IDA PMID:15844209; IDA PMID:15965473; 4 more
- Rcvrn: located in, IDA PMID:12598626
- Ero1a: located in, IDA PMID:12694393; IEA
- Cybb: located in, IDA PMID:17027166
- Clcn2 (chloride voltage-gated channel 2): located in, IDA PMID:12967985
- Grik5: located in, IDA PMID:15844209; IDA PMID:9808460; IEA
- Shh: located in, IDA PMID:21182949
- Smo: is active in, IBA | located in, IDA PMID:21618238
- Ntrk1: located in, IDA PMID:11134589
- Kcnj12: located in, IDA PMID:12591157
- Cnr2: located in, IDA PMID:18991891; IEA
- Ubxn1: located in, IDA PMID:15944415
- Apod (apolipoprotein D): located in, IDA PMID:10218791
- P2rx4: located in, IDA PMID:15476696
- Kcnma1: located in, IDA PMID:16045448
- Prkar2b: located in, IDA PMID:10618500
- Pias3: located in, IDA PMID:17486098
- Atp7a: located in, IDA PMID:15634787; IEA
- Calb2: is active in, IBA | located in, IEA
- Tp63: located in, IDA PMID:15623521
- Acvrl1 (activin A receptor like type 1): located in, IDA PMID:15781474
- Brd1: located in, IDA PMID:16924267
- Grm1 (glutamate metabotropic receptor 1): located in, IDA PMID:17154259; IEA; ISO
- Rab8a: located in, IDA PMID:8408204
- Gsk3b: is active in, IBA | located in, IDA PMID:15652487
- Kif1a: is active in, IBA | located in, IDA PMID:12522103
- Anxa3 (annexin A3): located in, IDA PMID:8725344
- Adcy8: located in, IDA PMID:16258073; IEA; ISO
- Chrna5: located in, IDA PMID:11297818
- P2ry1: located in, IDA PMID:12417330; IDA (part of cerebral cortex) PMID:20847060
- Cald1: located in, IDA PMID:7493632
- Git1: located in, IDA PMID:12629171
- Ube2i: located in, IDA PMID:17486098
- Slc1a4: located in, IDA PMID:11675121
- Chrm1 (cholinergic receptor, muscarinic 1): is active in, IBA | located in, IDA PMID:8182478
- Agtr1a (angiotensin II receptor, type 1a): located in, IDA PMID:15590154
- Grm5: is active in, IEA; ISO | located in, IDA PMID:17154259; IEA
- Camk2a: located in, IDA PMID:12223541; IDA PMID:7820660; IEA
- Cabp1: located in, IDA PMID:15140941; IDA PMID:17224447; IDA PMID:9694893
- Cnn3 (calponin 3): located in, IDA PMID:7493632
- Kcnc1: located in, IDA PMID:11494252; IEA
- Chrm3: is active in, IBA | located in, IDA PMID:8182478
- Kcne3: located in, ISS; IEA
- Slc8a2: located in, IDA (part of trigeminal ganglion; part of neuron) PMID:23628073; IEA
- Grik1: located in, IDA PMID:15844209; ISO
- Aqp11: located in, IDA PMID:16650285
- Bcan: located in, IDA PMID:7592978
- Cask: located in, IDA PMID:12641734
- Caprin1: is active in, ISO | located in, IEA
- Tf: located in, IDA PMID:26109571
- Kcnip3: located in, IDA PMID:12654510
- Cftr: located in, IDA PMID:7529593
- Grip2: located in, IDA PMID:9768844
- Exoc4: located in, IDA PMID:20956289; IDA PMID:26109571
- Cacng3: located in, IDA PMID:15001777
- Erbb4: located in, IDA PMID:19793984
- Slc17a8: located in, IDA PMID:12388773
- Glrx5: located in, IDA PMID:20620191
- Avp: located in, IDA PMID:12829321; IDA PMID:18483147
- Khsrp: located in, IDA PMID:12358751
- Gria1: is active in, ISO | located in, IDA PMID:12629171; IDA (part of hippocampal neuron) PMID:20032460; ISS; IEA; 1 more
- Tsc2: located in, IDA PMID:15525761
- Grk4: located in, IDA PMID:11099476
- Begain: located in, IDA PMID:9756850
- Nsmf: located in, IDA PMID:18303947; IDA PMID:19608740; IEA
- Slc6a6: located in, IDA PMID:25004465
- Myo5a: located in, IDA PMID:25456499
- Htr5a: is active in, IBA | located in, IDA PMID:17394137
- Tacr1: located in, IDA PMID:18178320
- Cnga3: located in, IDA PMID:18434027
- Rptor: located in, IDA PMID:15525761
- Srcin1: located in, IDA PMID:18662323; IDA PMID:19146815; IEA
- Slc30a1: located in, IDA PMID:25319628
- Mapt: located in, IDA PMID:24298146; ISS; IEA; ISO
- Slc18a2: located in, IDA PMID:16301178; IEA
- Pabpc1: located in, IDA PMID:20596529
- Dpysl2: located in, IDA PMID:19755421; ISO
- Sharpin: located in, IDA PMID:11178875
- Bmpr1a (bone morphogenetic protein receptor type 1A): located in, IDA PMID:21185359
- Dock4: located in, IDA PMID:23536706
- Itpr1: located in, IDA PMID:17471556
- Itpr3: located in, IDA PMID:17471556
- Arpp19: located in, IDA PMID:2158525
- Nsg1: is active in, IBA | located in, IDA PMID:28874679; IEA
- Grik2: located in, IDA PMID:16360275; IDA PMID:17486098; IDA PMID:9808460
- Pdgfb: located in, IDA PMID:14980813
- Glrx: located in, IDA PMID:20620191
- Brinp3 (BMP/retinoic acid inducible neural specific 3): is active in, IBA | located in, IDA PMID:15193423
- Htr6 (5-hydroxytryptamine receptor 6): is active in, IBA | located in, IDA PMID:10432491
- Nectin3: located in, IDA PMID:16801389
- Maob: located in, IDA PMID:12379239
- Palmd: located in, IDA PMID:16323283; IEA
- Pclo: located in, IDA PMID:11182086
- Slc1a1 (solute carrier family 1 member 1): is active in, ISO | located in, IDA (part of striatum; part of neuron) PMID:9334410; IDA PMID:9409715
- Camk2n1: located in, IDA PMID:11182241; IEA
- Elavl4: located in, IDA PMID:14745023; IEA; ISO
- Ank3 (ankyrin 3): located in, IDA PMID:18786578
- Phaf1: is active in, IBA | located in, IDA PMID:14529721
- Fez1: located in, IDA PMID:17173861; IDA PMID:19199094
- Gripap1: located in, IDA PMID:10896157; IEA
- Rgs14: located in, IDA PMID:16819986; ISS; IEA; ISO
- Ache: located in, IDA PMID:1133098; ISO
- Dvl1: located in, IDA PMID:15608632
- Ltbp1: located in, IDA PMID:11720783
- Cnnm4: located in, IDA PMID:15840172
- Clip2: located in, TAS PMID:11290329
- Ar (androgen receptor): located in, IDA PMID:12865346
- Cdk5: located in, IDA PMID:12223541; IDA PMID:8846918
- Ckb: located in, IDA PMID:7517967
- Ago2: located in, IDA PMID:28404816; ISO
- Arhgap44: located in, IDA PMID:23739967; IDA PMID:25498153; IEA
- Map1lc3b: located in, IDA PMID:7908909
- Bglap: located in, IDA PMID:22552891
- Negr1: located in, IDA PMID:10075727
- Napa: located in, IDA PMID:9697855
- Hnrnpab: located in, IDA PMID:21471000
- Ccl2: located in, IDA PMID:16025454
- Rap1gap: located in, IDA PMID:20877310
- Rufy3: is active in, IBA | located in, IDA PMID:17439943; ISS
- Chrna4: located in, IDA PMID:11297818
- Sv2a (synaptic vesicle glycoprotein 2a): located in, IDA PMID:27265781
- Cpeb3: located in, IDA PMID:22711986; ISO
- Cdk5r1: located in, IDA PMID:12223541; IDA PMID:8846918
- Plxdc1: located in, IDA PMID:15893603
- Maf1: located in, IDA PMID:20417281
- Adnp (activity-dependent neuroprotector homeobox): located in, IDA PMID:19130308
- Brinp2 (BMP/retinoic acid inducible neural specific 2): is active in, IBA | located in, IDA PMID:15193423
- Comt: is active in, IBA | located in, IDA PMID:21846718
- Plk2: located in, IDA PMID:10523297; IEA
- Crtc1: located in, IDA PMID:22770221
- Nlgn1: located in, IDA PMID:17582332; IDA (part of neuron) PMID:20534458; IDA PMID:37865312; IEA
- Map6: is active in, IBA | located in, IDA PMID:28521134; IEA
- Dcx: located in, IDA PMID:19499587
- Kcnip4: located in, IDA PMID:15356203
- Prkcg: located in, IDA PMID:12471040; IEA; ISO
- Gabra6: located in, IDA PMID:8613776
- Mapk8ip3: located in, IDA PMID:21775604; IEA; ISO
- Grip1: located in, IDA PMID:15912503; IDA PMID:16539648; IDA PMID:20956289; IDA PMID:21847098; 4 more
- Grm6: is active in, IEA; ISO | located in, ISS; IEA
- Apoe: located in, IDA PMID:8875469
- Tubb3: located in, ISS (part of hippocampal neuron); IEA; ISO
- Nectin1: located in, IDA PMID:16801389
- Map1a: is active in, IBA | located in, IDA PMID:28521134; IDA (part of spinal cord mantle layer; existence overlaps spinal cord development) PMID:9627185; IEA; ISO
- mt-Nd1: located in, IDA PMID:10854284
- Agap2: located in, IDA PMID:21847098
- Rbm3 (RNA binding motif protein 3): located in, IDA PMID:17403028; IEA
- Fscn1: located in, IDA PMID:7933116
- Hcn1: is active in, IBA | located in, IDA PMID:24451387; IEA; ISO
- Rgs8: located in, IDA PMID:12880183; IEA
- Nf1: located in, IDA PMID:1550670; ISO
- Cacna1g: located in, IDA PMID:17100846
- Gabrb1: located in, IDA PMID:16226387
- Map2: is active in, ISO | located in, IDA PMID:10712642; IDA PMID:15623521; IDA PMID:17582332; IDA PMID:28521134; 2 more
- Nos1: located in, IDA PMID:12526033
- Adora1: is active in, IBA | located in, IDA PMID:12417330; IDA PMID:16952160
- Htr2a: is active in, IBA | located in, IDA PMID:10524335; IEA
- Dcp1a: located in, IDA PMID:19091970
- Eif4a3 (eukaryotic translation initiation factor 4A3): located in, IDA PMID:17632064
- Nqo1: located in, IDA PMID:28322084
- Kcnh1: located in, IDA PMID:24495567; IEA
- Kcnc4: located in, IDA PMID:15207333
- Vom2r44: located in, IDA PMID:11157070
- Met: located in, IDA PMID:17230549
- Ephb2: is active in, IBA | located in, IDA PMID:15965473; IEA; ISO
- Lrp1 (LDL receptor related protein 1): located in, IDA PMID:9046007
- Igf2bp1: located in, IDA PMID:14614102; IEA
- Crhr1: located in, IDA PMID:12911751
- Cacna1h: located in, IDA PMID:16736476
- Mtor: located in, IDA PMID:15525761; ISO
- Cck: located in, IDA PMID:12927199
- Gnb1 (G protein subunit beta 1): located in, IDA PMID:9648884
- Amfr: located in, IDA PMID:10820431
- Ppp1r9a: is active in, IBA | located in, IDA PMID:15473970; IDA PMID:9362513
- Reln: located in, IDA PMID:19515914; ISS; ISO
- Stau2: located in, IDA PMID:12140260
- Lrrk2: is active in, IBA | located in, IDA PMID:17114044; IDA PMID:17120249; IEA; ISO
- Bace1 (beta-secretase 1): located in, IDA PMID:26552445; IEA
- Sumo1: located in, IDA PMID:17486098
- Cpe: located in, IDA PMID:17543468; IDA PMID:19166515

Genes annotated directly: located in, ISO (63):
Gnaq, Rab27a, Cd2ap, Dip2b, Cnnm1, Pde2a, Bag2, Il6st, Psd2, Rpl28l2, Crmp1, Grin1, Cntnap4, Bsn, Fat3, Tmem222, Bin1, Ncs1, Syt7, Cacna1a, Dyrk1a, Abi2, C4a, Septin14, Rin1,
Rps6, Adcy4, Stx3, Tanc1, Nin, Tubb5, Tnk2, C4b, Slc9a6, Cpeb4, Elfn1, Prkca, Gnas, Tpbg, Tubb6, Kif3b, Rpl28l4, Igsf9b, Ptprk, Acad9, Pura, Rpl28, Tubb4b, Scn8a, Trappc4,
Ppt1, Cdh9, Dennd1a, Gchfr, Kirrel3, Stau1, Cobl, Pex5l, Cacna1b, Zfp385a, Cacna1d, Rtn1, Tubb4a

Genes annotated directly: located in, IEA; ISO (44):
- Arhgef15 (Rho guanine nucleotide exchange factor 15)
- Chl1 (cell adhesion molecule L1-like)
- Cpne6 (copine 6)
- Cyp46a1 (cytochrome P450, family 46, subfamily a, polypeptide 1)
- Dbn1 (drebrin 1)
- Dner (delta/notch-like EGF repeat containing)
- Dpysl5 (dihydropyrimidinase-like 5)
- Epm2a (EPM2A glucan phosphatase, laforin)
- Fxr1 (FMR1 autosomal homolog 1)
- Fxr2 (FMR1 autosomal homolog 2)
- Fzd3 (frizzled class receptor 3)
- Fzd4 (frizzled class receptor 4)
- Gabra2 (gamma-aminobutyric acid type A receptor subunit alpha 2)
- Glra3 (glycine receptor, alpha 3)
- Glrb (glycine receptor, beta)
- Gnai2 (G protein subunit alpha i2)
- Gnaz (G protein subunit alpha z)
- Gng13 (G protein subunit gamma 13)
- Gng3 (G protein subunit gamma 3)
- Hdac6 (histone deacetylase 6)
- Igsf9 (immunoglobulin superfamily, member 9)
- Il1rapl1 (interleukin 1 receptor accessory protein-like 1)
- Inpp5f (inositol polyphosphate-5-phosphatase F)
- Klhl1 (kelch-like family member 1)
- Magee1 (MAGE family member E1)
- Mapk8ip1 (mitogen-activated protein kinase 8 interacting protein 1)
- Mark4 (microtubule affinity regulating kinase 4)
- Mlph (melanophilin)
- Nyx (nyctalopin)
- Ophn1 (oligophrenin 1)
- Rab17 (RAB17, member RAS oncogene family)
- Rack1 (receptor for activated C kinase 1)
- Rin3 (Ras and Rab interactor 3)
- Rplp0 (ribosomal protein lateral stalk subunit P0)
- Septin4 (septin 4)
- Skor1 (SKI family transcriptional corepressor 1)
- Slc32a1 (solute carrier family 32 member 1)
- Slc4a8 (solute carrier family 4 member 8)
- Slitrk2 (SLIT and NTRK-like family, member 2)
- Snap47 (synaptosome associated protein 47)
- Syap1 (synapse associated protein 1)
- Syt4 (synaptotagmin 4)
- Tmprss11c (transmembrane protease, serine 11C)
- Wdr47 (WD repeat domain 47)

Genes annotated directly: located in, ISS; IEA; ISO (19):
- Amigo1 (adhesion molecule with Ig like domain 1)
- Azin2 (antizyme inhibitor 2)
- Cpt1c (carnitine palmitoyltransferase 1c)
- Dscam (DS cell adhesion molecule)
- Fgf13 (fibroblast growth factor 13)
- Gnb3 (G protein subunit beta 3)
- Kcnk2 (potassium two pore domain channel subfamily K member 2)
- Lrp2 (LDL receptor related protein 2)
- Mark1 (microtubule affinity regulating kinase 1)
- Mark2 (microtubule affinity regulating kinase 2)
- Mark3 (microtubule affinity regulating kinase 3)
- Mme (membrane metallo-endopeptidase)
- Pi4k2a (phosphatidylinositol 4-kinase type 2 alpha)
- Prickle2 (prickle planar cell polarity protein 2)
- Slc4a10 (solute carrier family 4 member 10)
- Syt11 (synaptotagmin 11)
- Trim9 (tripartite motif-containing 9)
- Tsc22d4 (TSC22 domain family, member 4)
- Unc5c (unc-5 netrin receptor C)

Genes annotated directly: located in, IEA (77):
AABR07046707.1, Aatk, Alcam, Arfgef2, Asic1, Casc3, Cdc42, Clstn2, Clstn3, Ctnnd2, Cttn, Dab2ip, Dgki, Dtnb, Elovl5, Ephb3, Flrt3, Fzd5, Gabbr1, Gabbr2, Gabrg2, Gap43, Glra1, Gopc, Gpr37,
Grm2, Gucy1b2, Hnrnpu, Kcnk1, Kcnk9, Kif21a, Kif21b, Kif2a, Klhl20, Lamp5, Ldc1, Lhfpl4, Lmtk3, Lrfn3, Lrit1, Luzp1, Lynx1, Lypd6, Lzts3, Mast1, Mink1, Mpdz, Mpp2, Myo1d, N4bp3,
Ndfip1, Necab2, Neurl1, Nrdc, Opn4, Palm, Pals2, Pcdh8, Prr7, Rabgef1, Rac1, Rogdi, Rtn4r, Rtn4rl2, Samd4a, Sema4f, Sfpq, Sgce, Slc12a5, Snx14, Sorcs2, Syndig1, Taok2, Tbc1d24, Trim3,
Ubxn2a, Uri1

Genes annotated directly: is active in, IBA (29):
- Htr2c (5-hydroxytryptamine receptor 2C)
- Ppp1r9b (protein phosphatase 1, regulatory subunit 9B)
- Hrh3 (histamine receptor H3)
- Hrh1 (histamine receptor H 1)
- Hrh2 (histamine receptor H 2)
- Htr1f (5-hydroxytryptamine receptor 1F)
- Ephb6 (Eph receptor B6)
- Cnih3 (cornichon family AMPA receptor auxiliary protein 3)
- Hcn2 (hyperpolarization activated cyclic nucleotide gated potassium and sodium channel 2)
- Strn (striatin)
- Epha6 (Eph receptor A6)
- Htr1d (5-hydroxytryptamine receptor 1D)
- Epha10 (EPH receptor A10)
- Chrm4 (cholinergic receptor, muscarinic 4)
- Homer3 (homer scaffold protein 3)
- Hrh4 (histamine receptor H4)
- Brinp1 (BMP/retinoic acid inducible neural specific 1)
- Samd14 (sterile alpha motif domain containing 14)
- Adora3 (adenosine A3 receptor)
- Kif1c (kinesin family member 1C)
- Epha3 (Eph receptor A3)
- Hcn4 (hyperpolarization activated cyclic nucleotide-gated potassium channel 4)
- Htr5b (5-hydroxytryptamine (serotonin) receptor 5B)
- Scgn (secretagogin, EF-hand calcium binding protein)
- Kif1b (kinesin family member 1B)
- Htr4 (5-hydroxytryptamine receptor 4)
- Chrm5 (cholinergic receptor, muscarinic 5)
- Gsk3a (glycogen synthase kinase 3 alpha)
- Htr1b (5-hydroxytryptamine receptor 1B)

Genes annotated directly: is active in, IBA | located in, ISS; IEA; ISO (5):
- Cnih2 (cornichon family AMPA receptor auxiliary protein 2)
- Epha5 (EPH receptor A5)
- Gphn (gephyrin)
- Kcna2 (potassium voltage-gated channel subfamily A member 2)
- Vstm5 (V-set and transmembrane domain containing 5)

Genes annotated directly: is active in, IBA | located in, ISO (5):
Atxn10, Thy1, Adgrb1, Prss12, Tmem185a

Genes annotated directly: is active in, ISO (7):
- Rgs11 (regulator of G-protein signaling 11)
- Gnb5 (G protein subunit beta 5)
- Ckap5 (cytoskeleton associated protein 5)
- Gpr179 (G protein-coupled receptor 179)
- Mdga1 (MAM domain containing glycosylphosphatidylinositol anchor 1)
- App (amyloid beta precursor protein)
- Rgs7 (regulator of G-protein signaling 7)

Genes annotated directly: is active in, IBA | located in, IEA; ISO (7):
Abitram Calb1 Kndc1 Map1s Sarm1 Spg11 Tmem266

Genes annotated directly: located in, ISS; ISO (5):
Gnao1 Opa1 C9orf72 Adcy2 Zfyve27

Shown not to apply (1):
- App : located in, ISO

Further genes annotated to more specific terms (209):
Nsf, Sri, Shisa6, Ift20, Atf4, Ada, Atp6ap2, Anks1b, Aplp2, Frmpd4, Inpp5j, Rgs7bp, Mapk8, Rgs19, Shisa7, Prrt2, Ptpro, Trpc2, Gipc1, Cttnbp2, Clstn1, Wasf1, Rgs10, Hpca, Ykt6,
Hsp90ab1, Dagla, Myo5b, Grin2b, Apba3, Tiam1, Ppfia2, Sipa1l1, Abl2, Pcsk5, Ppp1cc, Espn, Lpar1, Zdhhc12, Cyp19a1, Kcnd1, Apba1, Fubp3, Baiap2, Kifc2, Adcy3, Slc7a10, Dnajb1, Gabra3, Uhmk1,
Rab3ip, Sod1, Gabra4, Psd, Itpka, Insr, Myh10, Zmynd8, Grid2ip, Snx1, Syngap1, Septin9, Grm3, Opcml, Myl7, Kcna4, Atp1a2, Gabrb2, Ift57, Ptpn5, Slc1a3, Cyth2, Enpp1, Stx4, Grid2,
Lama2, Rasgrf1, Fbxo2, Ppp1ca, Cryab, Kcnab1, Gpm6a, Prex1, Wls, Gabra1, Grin2a, Itga8, Hspa5, Fas, Ncoa2, Slc9a5, Akap9, Dtnbp1, Cacng8, Rph3a, Grk3, Ngfr, P2rx3, Shisa9, Gabrb3,
Asap1, Slc1a2, Lrrc7, Icam5, Ptpn6, Hnrnpk, Gigyf2, Apbb1, Dlg3, Kirrel1, Gabrg1, Grk2, Pdyn, Abhd17c, Ppp1r1b, P2rx2, Abhd13, Eef2k, Osbp2, Cyfip1, Kcnn2, Abhd12, Bloc1s6, Numb, Ppp5c,
Reg1a, Flot2, Ptchd1, Abhd17b, Bcr, Arf4, Src, Canx, Arpc2, Mapk1, Arhgef2, Kifap3, Shank2, Nr3c1, Atp1a3, Hsp90aa1, Abr, Zfp804a, Ift52, Gabarapl1, Flna, Gabre, Cd3e, Kif17, Shank3,
Strn4, Tnn, Cfl1, Ppp1r2, Syne1, Kif5b, Arrb1, Klhl17, Map2k4, Marcks, Mob4, Xndc1n, Sez6, Synpo, Grm4, Apba2, Capzb, Jph4, Ctnnd1, Fcgr2b, Ptch1, Kif3a, Dock10, Itgb1, Dlgap3,
Srgap2, Whrn, Asic2, Tanc2, Tacr3, Actn1, P2rx6, Mt3, Ctnnb1, Grid1, Itsn1, Lzts1, Ppargc1a, Gabrg3, Zc3h14, Nefh, Pdlim4, Pde4b, Atp2b1, Septin11, Ppp3ca, Rtn4, Cacna1s, Dnm3, Arhgap33,
Ntsr2, Arrb2, Dip2a, Abhd17a, Syncrip, Pten, Lrrc4, Oprd1, Ilk
